Relations of Homo sapiens SGTB in curated interaction databases, through Pathway Commons

SGTB interacts with ABCA7 (IntAct/BioGRID) [PMID 26496610]; ABCG4 (IntAct/BioGRID) [PMID 32296183]; ACIN1 (IntAct/BioGRID) [PMID 26496610]; ACTA2 (BioGRID) [PMID 33961781]; ACTR8 (IntAct/BioGRID) [PMID 26496610]; ADAT2 (IntAct/BioGRID) [PMID 32296183]; ADIPOQ (IntAct/BioGRID) [PMID 32296183]; AGR2 (IntAct/BioGRID) [PMID 32296183]; AGR3 (IntAct/BioGRID) [PMID 32296183]; AKAP12 (IntAct/BioGRID) [PMID 26496610]; ARHGAP32 (IntAct/BioGRID) [PMID 26496610]; ASPH (IntAct/BioGRID) [PMID 32296183]; ASS1 (IntAct/BioGRID) [PMID 26496610]; ATP6V1G1 (IntAct/BioGRID) [PMID 26496610]; BAG6 (IntAct/BioGRID) [PMID 26496610]; BAIAP2L1 (IntAct/BioGRID) [PMID 26496610]; BCAR1 (BioGRID) [PMID 33001583]; BLMH (IntAct/BioGRID) [PMID 26496610]; BLTP3A (IntAct/BioGRID) [PMID 26496610]; BRIX1 (IntAct/BioGRID) [PMID 26496610]; BTC (IntAct/BioGRID) [PMID 32296183]; C1QA (IntAct/BioGRID) [PMID 32296183]; C1QL4 (IntAct/BioGRID) [PMID 32296183]; C1QTNF5 (IntAct/BioGRID) [PMID 32296183]; C1QTNF6 (IntAct/BioGRID) [PMID 32296183].
SGTB interacts with C2CD5 (IntAct/BioGRID) [PMID 26496610]; C5orf46 (IntAct/BioGRID) [PMID 32296183]; CALR (IntAct/BioGRID) [PMID 32296183]; CCDC6 (BioGRID) [PMID 26496610]; CCL3L1 (IntAct/BioGRID) [PMID 32296183]; CCL3L3 (IntAct/BioGRID) [PMID 32296183]; CD200R1 (IntAct/BioGRID) [PMID 32296183]; CD3D (IntAct/BioGRID) [PMID 32296183]; CD68 (IntAct/BioGRID) [PMID 32296183]; CD79B (IntAct/BioGRID) [PMID 32296183]; CD99L2 (IntAct/BioGRID) [PMID 32296183]; CDH15 (IntAct/BioGRID) [PMID 32296183]; CDSN (BioGRID) [PMID 32296183]; CHMP5 (IntAct/BioGRID) [PMID 26496610]; CMPK1 (IntAct/BioGRID) [PMID 32296183]; COL10A1 (IntAct/BioGRID) [PMID 32296183]; COL1A2 (IntAct/BioGRID) [PMID 26871637]; COLQ (IntAct/BioGRID) [PMID 32296183]; COMP (IntAct/BioGRID) [PMID 32296183]; CREB3L3 (IntAct/BioGRID) [PMID 32296183]; CSH1 (IntAct/BioGRID) [PMID 32296183]; CSH2 (IntAct/BioGRID) [PMID 32296183]; CTAG1A (IntAct/BioGRID) [PMID 32296183]; CTAG1B (IntAct/BioGRID) [PMID 32296183]; CYB5R1 (IntAct/BioGRID) [PMID 32296183].
SGTB interacts with DDX24 (IntAct/BioGRID) [PMID 26496610]; DEFA6 (IntAct/BioGRID) [PMID 32296183]; DEXI (IntAct/BioGRID) [PMID 32296183]; DICER1 (IntAct/BioGRID) [PMID 26496610]; DMKN (IntAct/BioGRID) [PMID 32296183]; DNAJA4 (IntAct/BioGRID) [PMID 26496610]; DNAJC2 (IntAct/BioGRID) [PMID 26496610]; ECM1 (IntAct/BioGRID) [PMID 32296183]; ECPAS (IntAct/BioGRID) [PMID 26496610]; EDEM1 (BioGRID) [PMID 32423001]; EFEMP2 (IntAct/BioGRID/HPRD) [PMID 16189514, 25416956, 29892012, 32296183]; EIF2B1 (IntAct/BioGRID) [PMID 26496610]; EIF4G1 (IntAct/BioGRID) [PMID 26496610]; EMCN (IntAct/BioGRID) [PMID 32296183]; ERF (IntAct/BioGRID) [PMID 26496610]; ERP29 (IntAct/BioGRID) [PMID 32296183]; ESPL1 (IntAct/BioGRID) [PMID 26496610]; ETF1 (IntAct/BioGRID) [PMID 26496610]; ETFA (IntAct/BioGRID) [PMID 26496610]; ETNK1 (IntAct/BioGRID) [PMID 32296183]; EVA1A (IntAct/BioGRID) [PMID 32296183]; FBN1 (IntAct/BioGRID) [PMID 32296183]; FGF21 (IntAct/BioGRID) [PMID 32296183]; FLOT1 (IntAct/BioGRID) [PMID 26496610]; FLOT2 (IntAct/BioGRID) [PMID 26496610].
SGTB interacts with FURIN (IntAct/BioGRID) [PMID 26496610]; FZD7 (IntAct/BioGRID) [PMID 32296183]; GALNT11 (IntAct/BioGRID) [PMID 32296183]; GET4 (IntAct/BioGRID) [PMID 26496610]; GGH (IntAct/BioGRID) [PMID 32296183]; GIP (IntAct/BioGRID) [PMID 32296183]; GNAO1 (BioGRID) [PMID 33961781]; GPX7 (IntAct/BioGRID) [PMID 32296183]; GTF2IRD1 (IntAct/BioGRID) [PMID 26496610]; GYPA (IntAct/BioGRID) [PMID 32296183]; HEATR3 (IntAct/BioGRID) [PMID 26496610]; HEXA (IntAct/BioGRID) [PMID 26496610]; HSP90B1 (BioGRID) [PMID 32296183]; HSPA13 (IntAct/BioGRID) [PMID 32296183, 35914814]; HSPA6 (IntAct/BioGRID) [PMID 26496610]; HYOU1 (IntAct/BioGRID) [PMID 26496610]; IL6R (IntAct/BioGRID) [PMID 32296183]; IL6ST (IntAct/BioGRID) [PMID 25416956, 29892012, 32296183]; ITGB4 (IntAct/BioGRID) [PMID 26496610]; ITPRIP (IntAct/BioGRID) [PMID 32296183]; ITPRIPL1 (IntAct/BioGRID) [PMID 32296183]; KCNE5 (IntAct/BioGRID) [PMID 32296183]; KIAA1143 (IntAct/BioGRID) [PMID 26496610]; KLHDC2 (IntAct/BioGRID) [PMID 26496610]; KRT1 (IntAct/BioGRID) [PMID 32296183].
SGTB interacts with LAMP3 (IntAct/BioGRID) [PMID 21988832]; LAMTOR5 (IntAct/BioGRID) [PMID 26496610]; LAT (IntAct/BioGRID) [PMID 32296183]; LCN2 (IntAct/BioGRID) [PMID 32296183]; LCP1 (BioGRID) [PMID 33961781]; LHB (IntAct/BioGRID) [PMID 32296183]; LMO2 (IntAct/BioGRID) [PMID 32296183]; MAGEA11 (BioGRID) [PMID 32296183]; MAN2C1 (IntAct/BioGRID) [PMID 26496610]; MAP3K4 (IntAct/BioGRID) [PMID 26496610]; MED13L (IntAct/BioGRID) [PMID 26496610]; MORC2 (IntAct/BioGRID) [PMID 26496610]; MSH5 (IntAct/BioGRID) [PMID 26496610]; MTA1 (IntAct/BioGRID) [PMID 26496610]; MTOR (IntAct/BioGRID) [PMID 26496610]; MYDGF (IntAct/BioGRID) [PMID 32296183]; NAXD (IntAct/BioGRID) [PMID 32296183]; NCEH1 (IntAct/BioGRID) [PMID 26496610]; NHS (IntAct/BioGRID) [PMID 26496610]; NME3 (IntAct/BioGRID) [PMID 32296183]; OSBPL2 (IntAct/BioGRID) [PMID 26496610]; OSMR (IntAct/BioGRID) [PMID 32296183]; PAGE3 (IntAct/BioGRID) [PMID 32296183]; PCM1 (BioGRID) [PMID 26496610]; PDCL (IntAct/BioGRID) [PMID 26496610].
SGTB interacts with PDE12 (IntAct/BioGRID) [PMID 26496610]; PDF (IntAct/BioGRID) [PMID 26496610]; PDIA6 (IntAct/BioGRID) [PMID 32296183]; PGRMC1 (IntAct/BioGRID) [PMID 32296183]; PINX1 (IntAct/BioGRID) [PMID 26496610]; PLXNA3 (IntAct/BioGRID) [PMID 26496610]; PLXNB1 (IntAct/BioGRID) [PMID 26496610]; PMF1 (BioGRID) [PMID 26186194, 33961781]; PNPLA8 (IntAct/BioGRID) [PMID 26496610]; PODXL (IntAct/BioGRID) [PMID 32296183]; PPIB (IntAct/BioGRID) [PMID 21516116, 32296183]; PPIC (IntAct/BioGRID) [PMID 32296183]; PPIL3 (IntAct/BioGRID) [PMID 26496610]; PRAP1 (IntAct/BioGRID) [PMID 32296183]; PRB1 (BioGRID) [PMID 32296183]; PRB3 (IntAct/BioGRID) [PMID 32296183]; PRB4 (BioGRID) [PMID 32296183]; PRNP (IntAct/BioGRID) [PMID 29791485]; PRR4 (IntAct/BioGRID) [PMID 32296183]; PSORS1C2 (IntAct/BioGRID) [PMID 32296183]; RABEP1 (IntAct/BioGRID) [PMID 26496610]; RACK1 (IntAct/BioGRID) [PMID 26496610]; RAD54L (IntAct/BioGRID) [PMID 26496610]; RAI2 (IntAct/BioGRID/HPRD) [PMID 16189514, 25416956, 29892012]; RB1CC1 (IntAct/BioGRID) [PMID 26496610].
SGTB interacts with RCN1 (IntAct/BioGRID) [PMID 32296183]; RET (IntAct/BioGRID) [PMID 26496610]; RNASE10 (IntAct/BioGRID) [PMID 32296183]; RNF144A (IntAct/BioGRID) [PMID 32296183]; RNF144B (BioGRID) [PMID 32296183]; RNF170 (IntAct/BioGRID) [PMID 32296183]; RRP15 (IntAct/BioGRID) [PMID 26496610]; SDC4 (IntAct/BioGRID) [PMID 32296183]; SDF2L1 (IntAct/BioGRID) [PMID 32296183]; SELENOM (IntAct/BioGRID) [PMID 32296183]; SERPINE1 (IntAct/BioGRID) [PMID 25416956, 32296183]; SERPINF1 (IntAct/BioGRID) [PMID 32296183]; SERPINI2 (IntAct/BioGRID) [PMID 21516116, 32296183]; SGCA (IntAct/BioGRID) [PMID 32296183]; SGTA (IntAct/BioGRID) [PMID 32296183]; SHISA5 (IntAct/BioGRID) [PMID 32296183]; SIL1 (IntAct/BioGRID) [PMID 32296183]; SIRT5 (IntAct/BioGRID) [PMID 26496610]; SLC25A20 (IntAct/BioGRID) [PMID 26496610]; SLPI (IntAct/BioGRID) [PMID 32296183]; SMCHD1 (IntAct/BioGRID) [PMID 30021884]; SOD3 (IntAct/BioGRID) [PMID 32296183]; SPINK4 (IntAct/BioGRID) [PMID 32296183]; SPP1 (IntAct/BioGRID) [PMID 32296183]; SPTBN2 (IntAct/BioGRID) [PMID 26496610].
SGTB interacts with SRGN (IntAct/BioGRID) [PMID 32296183]; SRSF10 (IntAct/BioGRID) [PMID 26496610]; SYT11 (IntAct/BioGRID) [PMID 32296183]; SYT4 (IntAct/BioGRID) [PMID 32296183]; TFF1 (IntAct/BioGRID) [PMID 32296183]; TLN1 (IntAct/BioGRID) [PMID 26496610]; TLN2 (IntAct/BioGRID) [PMID 26496610]; TMEM108 (IntAct/BioGRID) [PMID 32296183]; TMEM123 (IntAct/BioGRID) [PMID 32296183]; TMPO (HPRD) [PMID 2158125]; TMUB1 (IntAct/BioGRID) [PMID 32296183]; TNFRSF19 (IntAct/BioGRID) [PMID 32296183]; TNFSF13 (IntAct/BioGRID) [PMID 32296183]; TXNDC12 (IntAct/BioGRID) [PMID 25416956, 32296183]; UAP1 (IntAct/BioGRID) [PMID 26496610]; UBL4A (IntAct/BioGRID) [PMID 26496610, 32296183]; UPK3A (IntAct/BioGRID) [PMID 32296183]; USP1 (IntAct/BioGRID) [PMID 26496610]; USP15 (IntAct/BioGRID) [PMID 26496610]; VEGFC (IntAct/BioGRID) [PMID 32296183]; VWC2 (IntAct/BioGRID) [PMID 32296183]; WDFY3 (IntAct/BioGRID) [PMID 26496610]; WDR35 (IntAct/BioGRID) [PMID 26496610]; WFDC12 (IntAct/BioGRID) [PMID 32296183]; ZG16 (IntAct/BioGRID) [PMID 32296183].
SGTB interacts with ZG16B (IntAct/BioGRID) [PMID 32296183]; ZNF286A (IntAct/BioGRID) [PMID 26496610]; ZNF318 (IntAct/BioGRID) [PMID 26496610]; ZNF668 (IntAct/BioGRID) [PMID 26496610].